Gene set: Spleen Female 50-59
Species: Homo sapiens
Database: Enrichr library GTEx Tissues V8 2023
Set type: genes expressed above or below average in a tissue or tissue sample
Resource: https://gtexportal.org/home/

Up-regulated or higher (100):
ABI3, ACKR5, BANK1, BTN3A1, BTN3A3, C1QA, C1QB, C1QC, CABP4, CCL24, CCM2L, CCR5, CD163L1, CD180, CD19, CD1C, CD1D, CD22, CD4, CD5L, CD72, CD79B, CD84, CD8A, CERKL,
CETP, CNR2, CR2, CSF1R, CXCL13, CXCL6, CXCR5, DNASE1L3, EMID1, EXOC3L1, FCMR, FCRL1, FCRL2, FCRL3, FCRL5, FGD2, FHOD1, FLI1, GDPD2, GDPD5, GRAP, HLA-DOB, HMOX1, HYAL1, HYAL2,
IL10RA, IL24, IRF8, ITGAD, KAZALD1, LAX1, LILRA4, LILRB1, LILRB5, LIPA, LRTM1, MPEG1, MS4A7, MZB1, NLRC3, NLRC5, NOS3, NOX5, NPY1R, NR5A1, NTN4, OR5AK2, OR9G4, P2RX5, P2RY6,
PARP15, PATL2, PDE6G, PIM2, PPM1N, PSTPIP2, RENBP, SCN11A, SEMA3D, SIGLEC12, SLC9A5, SPIC, STAB1, STAB2, TAS1R3, TLX1, TMC8, TMEM156, TMEM26, TNFRSF13C, TRAPPC3L, TTC24, TXNDC5, VCAM1, ZNF831
